# DINACICLIB

Organism: Homo sapiens
Source: Probes & Drugs

Targets (41):
- MNAT1 (MNAT1 component of CDK activating kinase): biochemical pActivity 6.77; cellular pActivity 6.77
- STK11 (serine/threonine kinase 11): biochemical pActivity 6.3
- CCNB2 (cyclin B2): biochemical pActivity 8.52
- BRD4 (bromodomain containing 4): biochemical pActivity 4.74
- CDK12 (cyclin dependent kinase 12): biochemical pActivity 7.4
- CCNA1 (cyclin A1): biochemical pActivity 8.52
- CDK7 (cyclin dependent kinase 7): biochemical pActivity 6.77; cellular pActivity 6.77
- GSK3A (glycogen synthase kinase 3 alpha): biochemical pActivity 6.1
- CCND1 (cyclin D1): biochemical pActivity 6.9; cellular pActivity 6.94
- BRDT (bromodomain testis associated): inhibitor; biochemical pActivity 4.43; cellular pActivity 4.73
- TAOK3 (TAO kinase 3): biochemical pActivity 5.61
- CDK5R1 (cyclin dependent kinase 5 regulatory subunit 1): biochemical pActivity 8.07; cellular pActivity 7.8
- CDK6 (cyclin dependent kinase 6): inhibitor; biochemical pActivity 7.5
- CCNB3 (cyclin B3): biochemical pActivity 8.52
- GSK3B (glycogen synthase kinase 3 beta): biochemical pActivity 6.16
- CDK2 (cyclin dependent kinase 2): inhibitor; biochemical pActivity 8.85; cellular pActivity 9.0
- AKR1C3 (aldo-keto reductase family 1 member C3): biochemical pActivity 7.16; cellular pActivity 6.64
- HSF1 (heat shock transcription factor 1): cellular pActivity 8.15
- CDK8 (cyclin dependent kinase 8): biochemical pActivity 8.41
- CCNE1 (cyclin E1): biochemical pActivity 9.0
- STK26 (serine/threonine kinase 26): biochemical pActivity 7.01
- CCNT2 (cyclin T2): biochemical pActivity 8.4
- TAOK2 (TAO kinase 2): biochemical pActivity 5.65
- CDK1 (cyclin dependent kinase 1): inhibitor; biochemical pActivity 8.52; cellular pActivity 8.7; drug target
- CCNH (cyclin H): biochemical pActivity 6.77; cellular pActivity 6.77
- CLK1 (CDC like kinase 1): biochemical pActivity 6.15
- CCNT1 (cyclin T1): biochemical pActivity 8.4; cellular pActivity 8.22
- CDK13 (cyclin dependent kinase 13): biochemical pActivity 7.68
- CDK16 (cyclin dependent kinase 16): biochemical pActivity 6.9
- CCNK (cyclin K): biochemical pActivity 7.96; cellular pActivity 8.15
- CDK17 (cyclin dependent kinase 17): biochemical pActivity 6.11
- CILK1 (ciliogenesis associated kinase 1): biochemical pActivity 6.57
- CCNA2 (cyclin A2): biochemical pActivity 8.32; cellular pActivity 9.0
- TAOK1 (TAO kinase 1): biochemical pActivity 4.75
- CDK5 (cyclin dependent kinase 5): inhibitor; biochemical pActivity 9.0; cellular pActivity 9.0
- CHD4 (chromodomain helicase DNA binding protein 4): biochemical pActivity 8.52
- CCNE2 (cyclin E2): biochemical pActivity 9.0
- CCNB1 (cyclin B1): biochemical pActivity 8.52
- CDK4 (cyclin dependent kinase 4): inhibitor; biochemical pActivity 6.9; cellular pActivity 9.0
- CDK9 (cyclin dependent kinase 9): biochemical pActivity 8.4; cellular pActivity 8.22
- ERCC2 (ERCC excision repair 2, TFIIH core complex helicase subunit): biochemical pActivity 6.25
